Organism: Homo sapiens
Source: Harmonizome dataset GeneSigDB Published Gene Signatures
Set type: PubMedID
Association: gene-PubMedID associations by PubMedID of publication reporting gene signature
Measurement: association by data aggregation

Genes (243):
WNK2, MYPN, GSN, CD207, CACNA1S, CLEC10A, CLEC3B, HLA-DRB5, SLC22A3, INMT, SATB1, PRKAA2, ANK1, HLA-DQA1, NDUFS7, PROCA1, ALDH1A1, ADGRD1, CFD, ATP2A1, CA3, LIMD1, NR3C1, SH3BGR, GPRIN2,
CMYA5, FZD4, CLIC5, UGP2, MYBPC2, ITPKB, TXLNB, EFHD1, GALNT15, MYH4, PDE4DIP, CKM, SYNPO2, SLC9A6, ISM1, SUCNR1, ASB11, CD55, ACYP2, ACTA1, PDK4, EDN3, MACROD1, PPP1R12B, SMYD1,
MBP, GPD1, UPB1, STMN3, PLIN4, SORBS1, SCUBE2, NDUFA3, SLC47A1, CHPT1, NFIA, AKAP19, SERPINA12, RBFOX1, FABP3, MYOZ2, ASB5, HOXA5, BBOX1, SEMA3E, TCEA3, DKKL1, TNXB, HSPB7, SCN7A,
MYF6, DCT, RYR1, MYH11, ECH1, LMOD3, SMPX, NRAP, KRT77, PEX19, TNNT3, SEC22C, ANG, CD47, ADAM23, GAL3ST1, MB, NEK7, SMTNL1, ADIPOQ, PLAC9, SCN4B, ESR1, MYH1, COX6A2,
ASPH, ABHD14B, MYOT, MYLK, ATP1B4, FSD2, COQ8A, ADH1A, ART1, LDB3, LIMS2, CKMT2, CLIP1, CYP2E1, COX8BP, KCNA5, HS3ST6, HSPB6, CMKLR2, SLC24A3, TPM2, UNC45B, PDLIM3, ADHFE1, SGCA,
RPL3L, CTSL, THRSP, RTN2, MPZ, NDRG2, FBP2, MYBPC1, CRYAB, IRAG1, SEC62, PRDX2, MYOM2, AKAP6, CHCHD10, TMEM132C, MYL11, ENO3, TCAP, SRCIN1, TXNL4A, TMEM38A, DES, MYOM3, PYGM,
USP2, ELOVL5, MOSPD1, TIMP4, ACTN3, KIF1C, ACADM, AMY2A, CES1, MMUT, AGO4, SERPINB7, TMEM182, KATNAL1, ZIC1, PDK2, MLIP, PARP3, ABCD2, HJV, FYCO1, NNMT, GLB1L2, MUSTN1, ISL1,
PTGDS, MYOM1, TNNI2, ADSS1, GPM6A, SLC2A4, NEB, PVALB, CTDSP1, PHKB, PFKM, NDUFV1, TRDN, PDLIM5, CMBL, PTPN21, TMOD4, ACTN2, SYNPO2L, GOLGA4, KLHL41, PPP1R14A, COX7A1, TNNC2, MINDY2,
CBX7, TTN, TRIM54, SYNM, ITGB1BP2, CIDEC, MYOZ1, PAQR7, MYL1, CYP2F1, LMOD2, CD36, SRL, DDX54, DPP4, WFDC3, CFAP57, CAVIN4, PPP2R3A, ATP1A2, CCNG1, CDO1, APOBEC2, FXYD1, AOC3,
SGCG, FBLN1, CLEC4M, CAMKK1, AQP4, TANC1, EEF1A2, TESC, CSRP3, CD209, TRIM2, RPGRIP1, PGAM2, COQ10A, IP6K3, BCHE, TNMD, CA14

Gene set: 20630075-AF-3
Study: PMID:20630075
Link: http://genesigdb.org/genesigdb/signaturedetail.jsp?signatureId=20630075-AF-3
